MAX (MYC associated transcriptional regulator X)
Homo sapiens, ChIP-Atlas target genes

Method: ChIP-seq peaks within 1 kb of the transcription start site, averaged over public experiments; at most 1,000 genes are listed

Genes ranked by mean peak score (1000):
UTP11, ZCCHC7, QTRT1, G6PC3, DHDDS, CCDC86, EXOSC5, BCKDHA, DHX40, UTP25, SCFD2, SPRYD4, UTP20, METTL1, EEF1AKMT3, NPM1, CDIP1, SUPV3L1, RNF130, THAP5, DNAJB9, IFT38, IPO4, SGTA, MRPL3,
NRAS, RFC1, UBA52, DDX42, CCDC47, HEMK2, AIP, KDM3A, NME1-NME2, NME1, SEC14L1, NLE1, KICS2, HLTF, NAT10, MLLT1, USP2, RPUSD4, SIRAL1, UBE2Q1, RRP1B, HSF2BP, VPS29, RAD9B, HDAC2,
WIPI1, PINX1, TOP1, ATL3, IARS1, FMNL3, CCDC126, TBCB, POLR2I, MEX3D, RAD9A, ZFR, CCDC107, PSMD9, HPD, RRP12, FBXO32, ZNF473, VRK3, NDUFAF5, ESF1, TMEM268, TBC1D15, COPS7A, DUS3L,
EIF2B3, PSME3, SLC25A26, PMS2, AIMP2, ZFYVE27, USP14, PC, RNMT, MIMS1, TRMT6, MCM8, RAD50, PNPT1, GET4, PDPR, CAD, NOC3L, ABCA3, EIF4A1, ARFGAP3, SECISBP2, CRY2, LAMP1, OSER1,
AP3D1, TIMM22, LONP1, CATSPERD, ATIC, TMED1, PPAN-P2RY11, PPAN, PNPO, NECAP2, SPOP, SMIM12, MRPL45, CENPF, NOP14, GRK4, PBRM1, GNL3, GPATCH4, CDC16, PTPRS, UBE2V2, WDR81, RIDA, POP1,
RPF2, NSUN5, ALG8, C10orf88, RANBP2, ZBTB35, PUS1, LIG3, XKR9, LACTB2, SUGP2, ARMC6, ZNF785, OSGEP, APEX1, STK25, NOL10, PWP1, DHX33, LARP1, HSPBAP1, PNO1, ZNF783, PLD6, EEF1AKMT4-ECE2,
EEF1AKMT4, ALG3, TRUB2, COQ4, SLC12A9, SNRPE, PUM3, EIF3B, FDX2, WASHC2C, PES1, RRS1, TWNK, MRPL43, URB1, LAP3, SAE1, DYM, RIOK2, NDUFAF6, CCNE2, SLC37A4, RMP64, TMEM186, PMM2,
ANGEL1, FBXW8, YARS1, S100PBP, PRKAR1B, RRP15, DPH1, MRPL15, SLC39A11, SETD6, AEN, DFFA, BCAS3, UBAP2L, LTAP1, AKAP11, KAT5, TRMT61A, IPO13, MFF, IFT56, HBP1, WDR36, TRIM44, DHX37,
TTC27, TTC33, WASHC2A, NOP16, HIGD2A, AATF, ACAD9, RBM28, CMTR2, RNF227, TOR1A, MTHFD2, B3GAT3, AKR1A1, ZCWPW1, MEPCE, PRPF3, MRTO4, EMC1, TAF12, FAM222A, GOLGA5, NCBP2AS2, NCBP2, EBNA1BP2,
CFAP57, NOC4L, DDX51, RPA2, SMC3, ZNF292, NOL7, DIAPH1, ZNF84, MDN1, LTV1, EMC2, RBM19, CDK4, ARSG, TSN, AKAP10, TBL1X, IKZF3, MTHFD1L, SRP19, QTRT2, CCDC191, PHF20, FASTKD4,
PTP4A2, AEBP2, TRMT1, ZNF202, PMVK, CNPY3, WDR4, TBC1D13, KLF16, GABPB1, CCDC124, NT5DC3, ZNF460, NUCLEOLIN, FBXL20, YPEL1, ABCF1, RNF145, COMMD6, PPA1, SIRT1, UQCC4, UCHL3, GNL2, FAM227B,
DTWD1, RHBDD1, VMP1, PTRH2, MATR3, SCAP, TBCEL-TECTA, TBCEL, THOC5, GPR180, WDR43, KHDRBS1, SLC49A4, PIGW, MYO19, SEH1L, EPOP, DDX56, ODC1, PET117, KAT14, SLC33A2, CCDC88C, MRPL24, DNAJC11,
NKIRAS1, URB2, TAF5L, EIF5A2, GRWD1, TRMT61B, PHB1, USP36, SELENOH, WDR74, RAD23A, LEMD3, DDX18, EZH1, GTF3C4, DDX31, NR1D2, UBFD1, EARS2, DGAT2, TMEM248, SCAND1, PDIA5, CLK2, EVI5,
PACRGL, MXD3, ZNF628, CC2D1A, BRME1, SNX5, MGME1, PAK1IP1, C6orf52, MARCHF8, RASAL2, RALGDS, TMA16, CD320, SMYD5, EIF4H, EIF4EBP3, AK2, ASPSCR1, ZNF3, TRPC4AP, RANBP3, BAX, TRMO, PIP4P1,
PPRC1, TCERG1, TMEM185B, NR1D1, KIF2A, VARS1, DIMT1, MAN1B1, NADK2, GAR1, MZT1, BORA, ALKBH2, EPB41L4B, MTHFD1, PDHB, UBR5, MCOLN1, RPSA, FOXRED2, ABCA1, SLC60A2, CDK5RAP3, SCAPER, UBE2B,
CDKL3, UTP4, DERPC, CHTF8, AMPD2, RPL5, GNAT2, MYBBP1A, PFAS, SURF6, INO80, ZSCAN2, XRN2, CLCN7, NOL6, TEF, UCKL1, CTSF, NMRAL1, HMOX2, SUMF1, YJU2, TASOR, KIF20A, BRD8,
IPO7, FAF1, CLN6, JMY, KHK, NTMT1, LDHA, CNTRL, MAX, PIMREG, TEX10, GTF2H3, EIF2B1, C5, DUSP28, ANKMY1, PIK3R3, SNRPD1, RRP1, TOMM34, CCDC61, ATP6V0D1, DIABLO, RNF166, CTU2,
GARS1, TRPM7, TCFL5, WDR26, POLI, PDE12, HEATR1, LRP2BP, ANKRD37, RPL31, HPS5, GTF2H1, YPEL5, TNFRSF21, POLR1B, TRIM59, HBQ1, CYP2R1, TPD52L2, GTF3A, TXLNA, ZNRF2, USO1, PAXBP1, HSPA9,
POLE3, C9orf43, USP37, CNOT9, PARL, NME6, EXD1, CHP1, TRAPPC6A, BLOC1S3, SLC3A2, FPGS, MSL2, GALK2, ANAPC10, ABCE1, UTP15, ANKRA2, MARS2, NR6A1, KMT2D, C1QBP, RMND1, DCPH1, SCAF11,
RAB4A, FAM76A, TXNIP, SRFBP1, SLC35A4, APBB3, DGLUCY, NPAS4, NOP2, NOB1, FOXK1, MRPS17, PPFIA4, NME2, KHSRP, TFB2M, CNST, GID8, DIDO1, C9orf85, ABHD17B, MCM7, AP4M1, REXO2, CSTF3,
NOL8, CENPP, SLC19A1, SFT2D2, CLN3, PCOTH, MIPEP, EIF4G1, CRNKL1, CFAP61, MVK, SRD5A1, UBE2S, POGK, RRP9, PARP3, SERF2, ERCC6, RIOX2, HM13, GSR, TAOK2, LOC112694756, SLC2A8, GOLIM4,
POLR3D, WDR77, ATP5PB, ILF3, ZNF565, MINDY2, KIF27, SLC33A1, RPL27, NOM1, UBAP2, GEMIN7, STAT3, HMGB1, MIEF1, ZNF146, DNA2, LZTFL1, DHX34, GCN1, PTBP1, BIRC5, SRSF6, PGAP2, FAM3C,
PDIA4, PGRMC2, UBE2G2, TBC1D17, AKT1S1, GDI2, RIOK1, CAGE1, RPL10A, MC1R, NUFIP1, GPALPP1, PDCD11, ATP5MK, UBQLN4, LAMTOR2, E2F6, TEX14, RAD51C, TNPO2, USPL1, MRM1, RCL1, FLAD1, DNAJC2,
SLC44A1, IFT81, R3HDM2, HTR5A, HDHD5, TAF4B, ITFG2, GNB4, DYRK3, AOPEP, RNASEH1, NRL, PRMT1, ISOC2, PRMT3, ATP5MC1, C15orf40, NEK3, SLBP, DCLRE1C, MYDGF, RABGGTB, CHMP3, MTERF2, ZNF280D,
MFSD1, PPAT, PAICS, ERLIN1, CUTA, KLF11, VPS18, CNNM2, RABGEF1, EEA1, NAA25, STAG3, GPC2, L3HYPDH, JKAMP, SLC25A10, AP5Z1, DPH2, BCL7C, POLR3E, CMSS1, WDR89, GPN3, FAM216A, CCT2,
HIF1A, IP6K1, RPS6KA5, DNPH1, PLK3, ZNG1E, MAK16, ZBTB49, LYAR, KATNA1, SNX8, RHOG, URI1, ZNF26, MAGOHB, ZNF593, C1orf232, HINFP, WASHC4, NUP35, THUMPD2, EXOSC2, SDAD1, ZNF485, PRPF6,
SGO1, VPS33A, TIMM44, FARSB, NIFK, EIF3E, KPNA4, KCTD5, TTC7A, MCFD2, NARS2, CLP1, NUTM1, NOP10, UBIAD1, WTAP, SOD2, KDM2A, QTGAL, WNT2B, RCCD1, GIPC1, CLUH, SLC39A8, ANAPC7,
SLC25A51, COPS6, AURKB, MTCH2, RPIA, PTGES2, SLC7A5, AGGF1, AMDHD2, WDR12, CARF, EIF3K, NOCT, NFX1, JOSD2, SNRPA, ACTMAP, MED20, BYSL, LRPPRC, GTF3C3, ZC3H8, RNF32, MRM3, GLOD4,
ZNG1C, RPAIN, NUP88, HSPH1, MGA, ZNF280C, DOHH, CENPS-CORT, CENPS, PLD3, C19orf47, ALDH4A1, SNF8, DDX1, CNOT4, GTF3C2, SLC25A36, ING5, THNSL1, CCDC125, POLE4, COMMD8, WIZ, SPNS1, RSL1D1,
ZNHIT6, SLC16A6, PEMT, URGCP, UBE2D4, ADCK5, HERPUD1, FBL, REPIN1, PAFAH2, SYNRG, TTC21B, DCAF11, PMPCA, ENTR1, KLHL18, KIF9, DPP7, TPRA1, PER2, TRIAP1, ZZZ3, CERS6, MPHOSPH10, MCEE,
IMP4, VMA22, SASS6, MRPS15, CYCS, FRA10AC1, NACA, ZNF771, RPS11, RPP25, COA7, EEF2K, TTLL11, LARS1, ADNP, SHC1, CKS1B, SLC36A1, SLC25A40, DBF4, STMN1, THUMPD3, RPP40, LDHB, CEP295,
RPL22, PGP, HNRNPL, ZNF529, MFAP1, ZNF692, KLHL32, EPB41L5, DBP, SOX12, SRM, YBX1, ZBTB24, ISG20, FNIP1, USH1G, OTOP2, PRRC2B, HNRNPF, ZFPM1, REX1BD, HEXA, SF3A3, MICAL2, PPID,
SLC25A13, TBC1D30, SYT5, AARSD1, KDM4C, ABCB6, NDUFAF4, HES1, ADK, MAP2K7, EML4, HSP90AB1, NUP188, DOLK, SCAMP3, XYLB, PNPLA7, DPAGT1, AKAP1, SMYD2, PRELID3A, WDR3, GDAP2, B4GALT3, TOMM20,
RABL2B, PAAF1, COA4, MAPK8, GGACT, PUS7, PEBP1, GOLGA8A, LRRC37A3, DERL3, CCDC6, UNC79, REXO4, BTBD7, TENT4A, MECR, ACY1, RBM3, MAP2K2, TUBA1B, EFTUD2, DNAAF19, GCFC2, NUF2, KNOP1,
APC, CYTH1, TIAL1, CTXN1, NEURL2, MRPS35, CCDC91, DDX19A, POLR1F, TDG, RRAGC, CELSR3, UBA6, TMEM97, NUDCD1, RXYLT1, PHB2, CREBRF, MRPS21, ZFP91, NCOA5, ATP5F1A, UNG, GID4, ATPAF2,
RABEPK, CUL4A, MCM2, ZNG1F, L2HGDH, DMAC2L, IFT172, ARHGEF3, TDRKH, BRWD1, SFSWAP, ZYG11A, CTSA, COMMD9, TIMM9, RAMAC, KIAA0586, DDX21, RBM18, MRRF, GNS, WDR46, PFDN6, RPS13, SLC2A4,
MLF1, PPP1R13L, POLR1G, DAZAP1, MLXIP, DRC9, ALDH18A1, STAT1, RSAD1, RHEBL1, SNAP29, PI4KA, RPL23, ANAPC11, ALYREF, KLHL12, OLA1, CEP131, STX4, MED11, NFE2L1, PDK2, SLX1B, SLX1A, DHRS13,
BOLA2, MTHFR, CLCN6, ARHGAP35, TSR1, POLR3H, DPH5, MTR, ZBTB40, WDR62, THAP8, ARPP19, TRMT2A, RANBP1, MCCC1, TOMM5, DUS2, DDX28, CYB561, AGPS, CIPC, PRDX4, MBD3, SGSM2, HES4,
NEMP1, CAST, CACYBP, SLC25A33, LRRC59, LUC7L3, TRIM8, ABCF3, SRPRB, STXBP2, MSTO1, PUM2, NOLC1, BCL7B, PTCD1, CPSF4, NARF, PPT1, USP4, KDM1A, TELO2, DLD, DVL2, RBM15, RECQL,
GOLT1B, FITM2, MEA1, KLHDC3, COA3, CNTD1, RNPS1, RGS16, BOLA2B, ATG5, AP3M2, PHC2, KIF23, TMX3, CCDC102B, HIRIP3, MPDU1, LOC100996842, SMAD2, MRPS18C, HELQ, TIMM10, LRWD1, ALKBH4, KCNAB2
